# Childhood Hepatocellular Carcinoma

Organism: Homo sapiens
Source: Harmonizome dataset DisGeNET Gene-Disease Associations
Set type: disease
Association: gene-disease associations curated from genetic association studies
Measurement: genetic association by data aggregation from genome-wide association and other genetic association studies

Genes (114):
- ABCB1 (ATP binding cassette subfamily B member 1)
- ABO (ABO, alpha 1-3-N-acetylgalactosaminyltransferase and alpha 1-3-galactosyltransferase)
- ACAT1 (acetyl-CoA acetyltransferase 1)
- ADH1C (alcohol dehydrogenase 1C (class I), gamma polypeptide)
- AFP (alpha fetoprotein)
- ALB (albumin)
- ALDH1A1 (aldehyde dehydrogenase 1 family member A1)
- ALX4 (ALX homeobox 4)
- APRT (adenine phosphoribosyltransferase)
- AQP9 (aquaporin 9)
- ASAP3 (ArfGAP with SH3 domain, ankyrin repeat and PH domain 3)
- ATM (ATM serine/threonine kinase)
- ATR (ATR checkpoint kinase)
- AXIN1 (axin 1)
- BBC3 (BCL2 binding component 3)
- BCL2 (BCL2 apoptosis regulator)
- BLVRA (biliverdin reductase A)
- BTG1 (BTG anti-proliferation factor 1)
- CCL2 (C-C motif chemokine ligand 2)
- CCND1 (cyclin D1)
- CCR2 (C-C motif chemokine receptor 2)
- CCR7 (C-C motif chemokine receptor 7)
- CD151 (CD151 molecule (Raph blood group))
- CD82 (CD82 molecule)
- CTNNB1 (catenin beta 1)
- CYP2B6 (cytochrome P450 family 2 subfamily B member 6)
- DCTN6 (dynactin subunit 6)
- DEK (DEK proto-oncogene)
- E2F1 (E2F transcription factor 1)
- EGFR (epidermal growth factor receptor)
- EIF3I (eukaryotic translation initiation factor 3 subunit I)
- ENC1 (ectodermal-neural cortex 1)
- ENPP2 (ectonucleotide pyrophosphatase/phosphodiesterase 2)
- F2 (coagulation factor II, thrombin)
- FGF19 (fibroblast growth factor 19)
- FGFR4 (fibroblast growth factor receptor 4)
- G6PD (glucose-6-phosphate dehydrogenase)
- GLI2 (GLI family zinc finger 2)
- GOLM1 (golgi membrane protein 1)
- GPC3 (glypican 3)
- H2AZ1 (H2A.Z variant histone 1)
- HGF (hepatocyte growth factor)
- HIF1A (hypoxia inducible factor 1 subunit alpha)
- HLA-A (major histocompatibility complex, class I, A)
- HPSE (heparanase)
- HSPA5 (heat shock protein family A (Hsp70) member 5)
- IFI27 (interferon alpha inducible protein 27)
- IL2 (interleukin 2)
- IL6 (interleukin 6)
- KAT5 (lysine acetyltransferase 5)
- KDR (kinase insert domain receptor)
- KIF20B (kinesin family member 20B)
- LDHA (lactate dehydrogenase A)
- MAT1A (methionine adenosyltransferase 1A)
- MCL1 (MCL1 apoptosis regulator, BCL2 family member)
- MET (MET proto-oncogene, receptor tyrosine kinase)
- METTL13 (methyltransferase 13, eEF1A N-terminus and K55)
- MFAP1 (microfibril associated protein 1)
- MMP9 (matrix metallopeptidase 9)
- MT-CO2 (mitochondrially encoded cytochrome c oxidase II)
- MTG1 (mitochondrial ribosome associated GTPase 1)
- MTHFR (methylenetetrahydrofolate reductase)
- MTOR (mechanistic target of rapamycin kinase)
- NCAPG (non-SMC condensin I complex subunit G)
- NHERF1 (NHERF family PDZ scaffold protein 1)
- NUDT6 (nudix hydrolase 6)
- OGFR (opioid growth factor receptor)
- OGG1 (8-oxoguanine DNA glycosylase)
- PBX3 (PBX homeobox 3)
- PDGFRA (platelet derived growth factor receptor alpha)
- PDK4 (pyruvate dehydrogenase kinase 4)
- PGF (placental growth factor)
- PNPLA3 (patatin like domain 3, 1-acylglycerol-3-phosphate O-acyltransferase)
- PROM1 (prominin 1)
- PSMD9 (proteasome 26S subunit, non-ATPase 9)
- PTGS2 (prostaglandin-endoperoxide synthase 2)
- PYCR1 (pyrroline-5-carboxylate reductase 1)
- RTEL1 (regulator of telomere elongation helicase 1)
- RUNX3 (RUNX family transcription factor 3)
- SERPINA1 (serpin family A member 1)
- SERPINB3 (serpin family B member 3)
- SERPINB4 (serpin family B member 4)
- SLC5A5 (solute carrier family 5 member 5)
- SLC67A1 (solute carrier family 67 member 1)
- SOX1 (SRY-box transcription factor 1)
- SOX2 (SRY-box transcription factor 2)
- SPP1 (secreted phosphoprotein 1)
- ST6GAL1 (ST6 beta-galactoside alpha-2,6-sialyltransferase 1)
- STIM1 (stromal interaction molecule 1)
- SULF1 (sulfatase 1)
- SUV39H2 (SUV39H2 histone lysine methyltransferase)
- TAGLN (transgelin)
- TBC1D9 (TBC1 domain family member 9)
- TERT (telomerase reverse transcriptase)
- TET1 (tet methylcytosine dioxygenase 1)
- TFPI2 (tissue factor pathway inhibitor 2)
- TGFB1 (transforming growth factor beta 1)
- TICAM2 (TIR domain containing adaptor molecule 2)
- TMED7 (transmembrane p24 trafficking protein 7)
- TMED7-TICAM2 (TMED7-TICAM2 readthrough)
- TNF (tumor necrosis factor)
- TNKS (tankyrase)
- TP53 (tumor protein p53)
- TPX2 (TPX2 microtubule nucleation factor)
- UGT1A7 (UDP glucuronosyltransferase family 1 member A7)
- UGT1A9 (UDP glucuronosyltransferase family 1 member A9)
- URGCP (upregulator of cell proliferation)
- VCAM1 (vascular cell adhesion molecule 1)
- VEGFA (vascular endothelial growth factor A)
- VHL (von Hippel-Lindau tumor suppressor)
- XAF1 (XIAP associated factor 1)
- XRCC1 (X-ray repair cross complementing 1)
- YAP1 (Yes1 associated transcriptional regulator)
- ZNRD2 (zinc ribbon domain containing 2)

Link: https://www.disgenet.org/browser/0/1/0/C0279606
